ZNF496 (zinc finger protein 496)
Homo sapiens, ChEA3 tissue library, retina

Content: genes co-expressed with the factor in samples of this tissue

Co-expressed genes (300):
DAGLB, RACK1, NUTM2B, EIF2D, VARS2, NUTM2A, POLR1A, CAD, AC004813.1, NUTM2D, TOP1MT, RPL7A, PHYKPL, POLR1B, IMPDH2, DPH2, NOA1, TRIM27, TIRAP, EEF1G, ADCY7, FMNL2, FBXO10, BYSL, ZNF783,
ZC3HC1, RPS15AP6, AC004893.10, BPHL, XPO5, TRIM11, RPS10, EHMT2, AC008810.1, AL135745.1, FAM186B, EEF1B2, NUTM2G, JRK, CPSF1, ZNF239, RP11-288H12.3, VHL, NIT1, MMP17, ZFP69B, DDX31, ZBTB48, SMARCC1, EIF3M,
BTF3L4P2, TBC1D3B, RCC2, CTPS1, POLR1E, ZNF517, FLAD1, INTS11, POLR1H, ABCC10, CLPTM1L, CCHCR1, ZNF593, DGAT2, AC012066.1, NAT10, PAQR7, NUP210, PFN1P2, MAD2L2, MKNK1, FANCE, NBPF15, MINDY4, ANKS6,
TTC17, ZNF277, RPL10A, AP000662.9, WDR70, RPS8, BRD9, RPL12, CDCA7L, MRPS27, C14orf93, TMEM140, SLFNL1, AP4M1, AC121251.1, MRPS15, NUDT13, POLR3D, MPST, LBX2, RPS3, GNPDA1, ARPC4-TTLL3, ALKBH2, RPL23AP50,
NUP188, NLE1, ZSCAN25, WDR5, SMYD3, RBM19, HEATR1, POLR3C, MSTO1, FBXW8, GPR63, DPH5, AC021876.4, QARS, LRP5, TMEM184A, AC004980.7, SLC38A9, NFRKB, TRRAP, PPM1M, RPL37, CHORDC1, AF111168.1, AARS2,
METTL27, RPS18, PKN3, OTUB2, HSPA8P15, EIF3H, PTRH2, SLC29A3, ENTR1, PMS2P1, ETF1P2, LSM8, FANCC, RPS2P5, CICP14, SLC29A2, TATDN2P2, ZDHHC23, ZNF485, RP11-451F14.1, RPS14, HMGXB3, VAV2, HUS1, PHB2,
RP11-17G11.1, ATP8A2P2, FCF1P7, RP11-211A18.1, KIF17, ATXN7L1, ECPAS, UBXN8, GEMIN5, AHCY, MED20, ZNF316, AC129778.2, GCFC2, NUAK2, ACBD6, WDR12, MUTYH, TOP3A, ITGB3BP, RHOF, CCDC17, GTF2H2C, CEP72, SPDYA,
RNF123, LRPPRC, H2BC14, RP11-397P13.6, TATDN1, THADA, H3C11, PSMG4, ZNF652P1, CENPP, MRPL45, CICP27, GS1-124K5.10, KNOP1P2, RP1-145M24.1, KLHL17, PLXNA1, YES1P1, RP11-188C12.2, TRIM17, ZC3HAV1L, RPL29, RAB42, RP11-864I4.1, GARNL3,
RP11-211A18.2, BOP1, CC2D1B, SRMP2, RP11-275F13.3, EEF1B2P7, FKBPL, RP11-201O14.2, NPM3, E2F2, ST6GALNAC4, PARP8, PRMT5, H4C13, RPS16P5, GJB7, AC012358.4, AC009967.3, TTLL3, TSNARE1, RPS2, CPSF4, RP11-453E17.3, STAMBP, AC018442.1,
RPL5P4, DHX57, RMND1, ETNK2, NARS2, MTG1, THG1L, GPR52, BRAT1, TMEM52, COG8, TBC1D7, MED18, H3C12, RP11-383B24.3, SND1, SKIC2, ZNF408, STAG3L1, DELE1, MRPL37, H2AC14, SHOC1, CHCHD4P5, RP11-687F6.4,
KRT18P31, RPL34P6, CELP, POM121L7P, POLR2H, RPLP0, COA7, RP11-767L7.1, NIT2, POLR3DP1, HMGN4, FANCG, METTL21A, DXO, H3C6, RP11-1264N5.1, AKAP5, GPHRA, RP11-295B17.6, TEAD4, EXOSC10, ZFP69, AC003080.4, LARS2, LYRM4,
ZNF695, RPL7P25, GTF2H4, MEN1, LOC102724560, DIS3L2, ZRANB3, RP11-815J4.6, AP004289.1, SMPD2, AL590235.1, HSD17B7, RP11-647O20.1, PHKA1P1, MTIF2, RP11-2H8.4, CMBL, NUDT5, RP11-274J7.3, RP11-395P16.1, NOP14, PDCD2, SPDYE8, ZNF16, RPL36AP41
